varicose veins
Homo sapiens, Rat Genome Database disease ontology annotations

A vein disease that is characterized by swollen, twisted veins visible just under the surface of the skin.

Identifier: DOID:799
Synonyms: varices; varicose disease; varicose vein; varix; venous ectasia; venous varices
Parent terms: is a vein disease
Child terms with annotated genes: Varicose Ulcer (5); pelvic varices (13)
Evidence codes: EXP inferred from experiment; IAGP association of genotype and phenotype; IDA direct assay; IEP expression pattern

Genes annotated directly (19):
- ABCC9 (ATP binding cassette subfamily C member 9): IAGP from ClinVar PMID:22608503
- ACTA2 (actin alpha 2, smooth muscle): IAGP from ClinVar PMID:25741868
- DLL4 (delta like canonical Notch ligand 4): IEP PMID:26808710
- DPT (dermatopontin): EXP from CTD PMID:17643059
- DYNC2I1 (dynein 2 intermediate chain 1): IAGP from ClinVar PMID:25741868
- EFNB2 (ephrin B2): IEP PMID:26808710
- ELN (elastin): IAGP from ClinVar PMID:25741868
- HEY2 (hes related family bHLH transcription factor with YRPW motif 2): IEP PMID:26808710
- ILDR1 (immunoglobulin like domain containing receptor 1): IAGP from ClinVar PMID:24033266
- LUM (lumican): IEP PMID:15871312
- MGP (matrix Gla protein): EXP from CTD PMID:17643059
- MMP1 (matrix metallopeptidase 1): IDA PMID:12175972
- MMP9 (matrix metallopeptidase 9): IDA PMID:16465063
- PECAM1 (platelet and endothelial cell adhesion molecule 1): IEP PMID:26808710
- SOS1 (SOS Ras/Rac guanine nucleotide exchange factor 1): IAGP from ClinVar PMID:17143285
- TIMP1 (TIMP metallopeptidase inhibitor 1): EXP from CTD PMID:17643059
- TNC (tenascin C): EXP from CTD PMID:17643059
- VIM (vimentin): IEP PMID:26808710
- ZNF469 (zinc finger protein 469): IAGP from ClinVar PMID:25741868

Further genes annotated to more specific terms (18):
CASP3, CASP9, EHMT1, ESR2, FAS, HFE, HIF1A, HMOX1, HSP90AA1, HSPD1, IL1A, IL1B, LEPR, MBL2, MIR21, PDCD10, PON1, TSC2
